# nucleoside transmembrane transporter activity

Organism: Rattus norvegicus
Source: Gene Ontology annotations
Aspect: molecular function
Evidence codes: IBA biological aspect of ancestor; IDA direct assay; IEA electronic annotation; IMP mutant phenotype; ISO sequence orthology; ISS sequence or structural similarity

Enables the transfer of a nucleoside, a nucleobase linked to either beta-D-ribofuranose (ribonucleoside) or 2-deoxy-beta-D-ribofuranose, (a deoxyribonucleotide) from one side of a membrane to the other.

Genes annotated directly (4):
- Slc28a2 (solute carrier family 28 member 2): enables, IDA PMID:19961845; IEA
- Slc29a1 (solute carrier family 29 member 1): enables, IDA PMID:9353301; IEA; IBA; ISO
- Slc29a2 (solute carrier family 29 member 2): enables, IDA PMID:9353301; IEA; IBA; ISO
- Slc29a3 (solute carrier family 29 member 3): enables, IMP PMID:15289294; IEA; ISS; IBA; 1 more

Genes annotated directly: enables, IEA (5):
LOC120101643, LOC120101644, Slc28a1, Slc28a3, Slc29a4

Further genes annotated to more specific terms (3):
Slc22a1 Slc22a2 Slc25a26

Identifier: GO:0005337
Parent terms: is a nucleobase-containing compound transmembrane transporter activity; is a carbohydrate derivative transmembrane transporter activity
Child terms with annotated genes: nucleoside:sodium symporter activity (6); purine nucleoside transmembrane transporter activity (6); pyrimidine nucleoside transmembrane transporter activity (8)
